Organism: Canis lupus familiaris
Source: Gene Ontology annotations
Aspect: biological process
Evidence codes: IBA biological aspect of ancestor; IEA electronic annotation; ISS sequence or structural similarity

Genes annotated directly (2):
- PDPN (podoplanin): involved in, ISS
- EPAS1 (endothelial PAS domain protein 1): involved in, IBA

Genes annotated directly: involved in, IEA (10):
BAG6 BMPR2 CCDC40 DNAAF1 FBN1 FOXF1 ITGA3 NPHP3 PROX1 STRA6

Further genes annotated to more specific terms (13):
PKDCC, FGF10, RCN3, CLDN18, WNT11, ERRFI1, CTSH, BMP4, WFDC2, TBX2, SOX11, FOXJ1, NFIB

GO term: lung development
The process whose specific outcome is the progression of the lung over time, from its formation to the mature structure. In all air-breathing vertebrates the lungs are developed from the ventral wall of the oesophagus as a pouch which divides into two sacs. In amphibians and many reptiles the lungs retain very nearly this primitive sac-like character, but in the higher forms the connection with the esophagus becomes elongated into the windpipe and the inner walls of the sacs become more and more divided, until, in the mammals, the air spaces become minutely divided into tubes ending in small air cells, in the walls of which the blood circulates in a fine network of capillaries. In mammals the lungs are more or less divided into lobes, and each lung occupies a separate cavity in the thorax.
Identifier: GO:0030324
Parent terms: is a animal organ development; part of respiratory tube development; part of respiratory system development
Child terms with annotated genes: lung alveolus development (7); lung morphogenesis (4); lung vasculature development (6); lung epithelium development (6); lung growth (1); lung cell differentiation (2); lung-associated mesenchyme development (1); mesenchymal cell proliferation involved in lung development (1)
